S100A9 (Homo sapiens): relations recorded in curated interaction databases

S100A9 interacts with AAR2 (BioGRID) [PMID 28515276]; ACIN1 (BioGRID) [PMID 22939629]; AFDN (IntAct) [PMID 28152021]; AGPAT1 (BioGRID) [PMID 33961781]; AGR2 (BioGRID) [PMID 31436131]; AGRN (BioGRID) [PMID 29872149]; AIFM1 (BioGRID) [PMID 33961781]; AIRE (IntAct/BioGRID) [PMID 28514442, 33961781]; AKIP1 (IntAct) [PMID 28152021]; ALDOC (IntAct) [PMID 28152021]; APTX (BioGRID) [PMID 33961781]; ARHGAP19 (BioGRID) [PMID 32203420]; ARHGAP21 (BioGRID) [PMID 32203420]; ARHGAP29 (BioGRID) [PMID 32203420]; ARHGAP36 (BioGRID) [PMID 32203420]; ARHGAP4 (BioGRID) [PMID 32203420]; ARHGDIA (IntAct) [PMID 28152021]; ARHGEF26 (BioGRID) [PMID 32203420]; ARID2 (IntAct) [PMID 28152021]; ARNT (BioGRID) [PMID 24981860]; ARRB1 (IntAct/BioGRID) [PMID 17620599]; ARRB2 (IntAct/BioGRID) [PMID 17620599]; ASB3 (BioGRID) [PMID 17353931]; ATG5 (BioGRID) [PMID 33024031]; ATP1B1 (IntAct) [PMID 28152021].
S100A9 interacts with BIRC3 (BioGRID) [PMID 30948266]; BLTP1 (IntAct) [PMID 28152021]; BTRC (BioGRID) [PMID 37689310]; C18orf21 (BioGRID) [PMID 33961781]; C1orf35 (BioGRID) [PMID 33961781]; CALML5 (BioGRID) [PMID 24981860]; CASP14 (BioGRID) [PMID 24981860]; CBX1 (IntAct/BioGRID) [PMID 24981860]; CCDC6 (BioGRID) [PMID 35384245]; CCNC (BioGRID) [PMID 33961781]; CCR1 (BioGRID) [PMID 33961781]; CD177 (IntAct) [PMID 21193407]; CD2BP2 (BioGRID) [PMID 22939629]; CD33 (IntAct) [PMID 24216507]; CDC42 (IntAct/BioGRID) [PMID 20936779]; CFTR (IntAct/BioGRID) [PMID 17110338, 26618866, 29924966, 31324722, 36012204]; CHD3 (BioGRID) [PMID 28977666]; CHD4 (BioGRID) [PMID 28977666]; CHMP4C (BioGRID) [PMID 31586073]; CNR2 (IntAct/BioGRID) [PMID 31616248]; COMMD1 (IntAct) [PMID 28152021]; COPS5 (IntAct/BioGRID) [PMID 21145461]; CPLX1 (BioGRID) [PMID 22939629]; CSTA (BioGRID) [PMID 24981860]; CUL2 (IntAct/BioGRID) [PMID 21145461, 24981860].
S100A9 interacts with CUL5 (IntAct/BioGRID) [PMID 21145461]; CYLD (BioGRID) [PMID 27591049]; DCAF10 (BioGRID) [PMID 37689310]; DCAF12 (BioGRID) [PMID 37689310]; DCAF7 (BioGRID) [PMID 37689310]; DDX19B (IntAct/BioGRID) [PMID 28514442]; DDX21 (BioGRID) [PMID 22939629]; DDX39B (BioGRID) [PMID 32989256]; DDX3X (BioGRID) [PMID 34445801]; DEF8 (IntAct) [PMID 28152021]; DEK (BioGRID) [PMID 22939629]; DHX15 (BioGRID) [PMID 22939629]; DHX30 (IntAct) [PMID 28152021]; DKK2 (BioGRID) [PMID 33961781]; DOCK5 (BioGRID) [PMID 32203420]; DOCK8 (IntAct/BioGRID) [PMID 32203420]; DST (IntAct) [PMID 28152021]; DSTN (BioGRID) [PMID 22939629]; DUX4 (BioGRID) [PMID 26816005]; EDEM1 (BioGRID) [PMID 32423001]; EGFL8 (BioGRID) [PMID 33961781]; EGFR (IntAct/BioGRID/HPRD) [PMID 16799092]; EIF2B5 (BioGRID) [PMID 33961781]; EIF4A3 (BioGRID) [PMID 22939629]; ELOA2 (BioGRID) [PMID 33961781].
S100A9 interacts with EPAS1 (IntAct/BioGRID) [PMID 24981860]; ERCC3 (BioGRID) [PMID 33961781]; ERCC8 (BioGRID) [PMID 34581821]; EWSR1 (BioGRID) [PMID 24999758]; FANCD2 (BioGRID) [PMID 31180492]; FBXL19 (IntAct/BioGRID) [PMID 24981860]; FHIP1A (IntAct) [PMID 34882091]; FKBP2 (IntAct) [PMID 28152021]; FLT1 (IntAct) [PMID 23063127]; FNDC5 (BioGRID) [PMID 33961781]; FOXO1 (BioGRID) [PMID 36964488]; G3BP1 (BioGRID) [PMID 26777405]; GABARAPL1 (IntAct) [PMID 20562859]; GABARAPL2 (IntAct) [PMID 20562859]; GABPA (BioGRID) [PMID 33961781]; GAPDH (IntAct) [PMID 25417112]; GNPAT (BioGRID) [PMID 33961781]; GOT1 (BioGRID) [PMID 33961781]; GPATCH2L (BioGRID) [PMID 33961781]; GPN1 (BioGRID) [PMID 33961781]; GRB2 (IntAct/BioGRID) [PMID 24189400]; GTF3C1 (BioGRID) [PMID 22939629]; H2AC11 (BioGRID) [PMID 24981860]; H2AC13 (BioGRID) [PMID 24981860]; H2AC15 (BioGRID) [PMID 24981860].
S100A9 interacts with H2AC16 (BioGRID) [PMID 24981860]; H2AC17 (BioGRID) [PMID 24981860]; HDAC6 (BioGRID) [PMID 35676659]; HNF4A (BIND) [PMID 14988562]; HNRNPD (BioGRID) [PMID 26318153]; HNRNPU (BioGRID) [PMID 22939629]; HSF1 (BioGRID) [PMID 36339263]; HSPA8 (BioGRID) [PMID 32687490]; HTRA4 (IntAct/BioGRID) [PMID 31470122]; IFI16 (IntAct/BioGRID) [PMID 25665578]; ILK (IntAct/BioGRID) [PMID 17353931]; ING4 (IntAct/BioGRID) [PMID 24981860]; ITGB1BP1 (IntAct) [PMID 28152021]; KDM4A (IntAct/BioGRID) [PMID 24981860]; KIF14 (BioGRID) [PMID 31586073]; KLK10 (BioGRID) [PMID 33961781]; KMT5A (IntAct/BioGRID) [PMID 24981860]; KRT17 (BioGRID) [PMID 29859926]; LATS1 (BioGRID) [PMID 35941108]; LGALS7 (BioGRID) [PMID 24981860]; LGALS7B (BioGRID) [PMID 24981860]; LOXL2 (BioGRID) [PMID 31409639]; LTF (BioGRID) [PMID 24981860]; LUC7L3 (BioGRID) [PMID 22939629]; LUCAT1 (BioGRID) [PMID 30690837].
S100A9 interacts with MACF1 (IntAct) [PMID 20174651]; MAGEA1 (IntAct/BioGRID) [PMID 32296183]; MAGEA3 (IntAct/BioGRID) [PMID 32296183]; MAGEA6 (IntAct/BioGRID) [PMID 32296183]; MAGI1 (IntAct) [PMID 20174651]; MAP1LC3A (IntAct) [PMID 20562859]; MAPK14 (BioGRID) [PMID 15331440]; MAPT (IntAct) [PMID 26402096]; MARCHF2 (BioGRID) [PMID 32614325]; MARCHF4 (BioGRID) [PMID 32614325]; MATR3 (BioGRID) [PMID 22939629]; MCM2 (BioGRID) [PMID 25963833]; MCM5 (BioGRID) [PMID 25963833]; MCM7 (IntAct) [PMID 28152021]; METTL23 (BioGRID) [PMID 23349634]; MTHFD1L (IntAct) [PMID 20174651]; MYC (BioGRID) [PMID 29467282, 35013218, 36424410]; MYCN (BioGRID) [PMID 35013218]; NCF2 (BioGRID) [PMID 15642721]; NCSTN (BioGRID) [PMID 22939629]; NF2 (BioGRID) [PMID 26549023]; NFX1 (BioGRID) [PMID 31059266]; NLRP7 (BioGRID) [PMID 33838681]; NME2P1 (BioGRID) [PMID 33961781]; NOMO3 (IntAct) [PMID 28152021].
S100A9 interacts with NOS2 (IntAct) [PMID 25417112]; NPPA (IntAct/BioGRID) [PMID 28514442]; NR3C1 (BioGRID) [PMID 35124280]; NSD2 (IntAct) [PMID 24981860]; NT5C1A (BioGRID) [PMID 33961781]; NTRK1 (BioGRID) [PMID 25921289]; NUAK1 (IntAct/BioGRID) [PMID 17353931]; NUBP2 (BioGRID) [PMID 22939629]; NUDT3 (BioGRID) [PMID 33961781]; OCIAD2 (IntAct) [PMID 28152021]; OCRL (IntAct/BioGRID) [PMID 32203420]; ODF2 (IntAct) [PMID 35709258]; OR2A4 (BioGRID) [PMID 33961781]; PABPN1L (BioGRID) [PMID 33961781]; PAK5 (IntAct/BioGRID) [PMID 17353931]; PARP1 (BioGRID) [PMID 35013556]; PCM1 (BioGRID) [PMID 35384245]; PCOLCE (IntAct) [PMID 28152021]; PCYOX1 (BioGRID) [PMID 33961781]; PDE4DIP (IntAct/BioGRID) [PMID 28514442, 33961781]; PDHX (IntAct) [PMID 28152021]; PHF11 (BioGRID) [PMID 33961781]; PHF21B (IntAct/BioGRID) [PMID 24981860]; PI4KA (IntAct/BioGRID) [PMID 28514442]; PI4KAP1 (BioGRID) [PMID 33961781].
S100A9 interacts with PIGT (BioGRID) [PMID 33961781]; PINK1 (BioGRID) [PMID 31300519, 33961781]; PIP (BioGRID) [PMID 24981860]; PLEKHG4B (BioGRID) [PMID 32203420]; PNKD (IntAct) [PMID 28152021]; PPARG (BioGRID) [PMID 30699358]; PPP2R1A (IntAct/BioGRID) [PMID 19156129]; PPP2R2A (IntAct/BioGRID) [PMID 28330616]; PPP2R2B (IntAct/BioGRID) [PMID 19156129, 33961781]; PRDX6 (IntAct) [PMID 28152021]; PRPF8 (BioGRID) [PMID 22939629]; PRR4 (BioGRID) [PMID 24981860]; PSMA5 (BioGRID) [PMID 22939629]; PSMB7 (BioGRID) [PMID 22939629]; PSRC1 (BioGRID) [PMID 22939629]; PTEN (BioGRID) [PMID 26561776]; RAD21 (BioGRID) [PMID 22145905]; RALY (BioGRID) [PMID 24981860]; RANBP10 (IntAct) [PMID 28152021]; RANBP9 (IntAct) [PMID 28152021]; RBBP5 (BioGRID) [PMID 37689310]; RBM14 (BioGRID) [PMID 22939629]; RBM39 (BioGRID) [PMID 22939629]; RET (BioGRID) [PMID 35384245]; RHBDD1 (BioGRID) [PMID 33961781].
S100A9 interacts with RIPPLY3 (BioGRID) [PMID 33961781]; RNF11 (BioGRID) [PMID 31985874]; RNF170 (BioGRID) [PMID 32614325]; RNF4 (BioGRID) [PMID 29180619, 32521226]; RNF5 (BioGRID) [PMID 32614325]; RNF8 (BioGRID) [PMID 35831895]; RNPS1 (BioGRID) [PMID 22939629]; RPL11 (IntAct) [PMID 28152021]; RPL12 (IntAct) [PMID 28152021]; RPL18 (IntAct) [PMID 28152021]; RPL26L1 (BioGRID) [PMID 24981860]; RPL36 (BioGRID) [PMID 24981860]; RPL39 (IntAct) [PMID 28152021]; RSL1D1 (IntAct) [PMID 28152021]; RTN4R (IntAct) [PMID 28152021]; RYK (IntAct/BioGRID) [PMID 35384245]; S100A7 (BioGRID) [PMID 24981860, 35831314]; S100A8 (BIND/IntAct/DIP/BioGRID/HPRD) [PMID 9867828, 10606357, 12553726, 15331440, 20174651, 20936779 and 2 more]; S100B (IntAct/BioGRID) [PMID 32296183]; SAP18 (BioGRID) [PMID 22939629]; SARAF (BioGRID) [PMID 33961781]; SART1 (BioGRID) [PMID 22939629]; SCAF11 (IntAct) [PMID 28152021]; SDHB (IntAct) [PMID 28152021]; SERPINA1 (BioGRID) [PMID 24981860].
S100A9 interacts with SERPINB3 (BioGRID) [PMID 24981860]; SERPINB4 (BioGRID) [PMID 24981860]; SF3B6 (BioGRID) [PMID 22939629]; SFMBT1 (IntAct/BioGRID) [PMID 24981860]; SH2D3A (BioGRID) [PMID 33961781]; SHC1 (IntAct/BioGRID) [PMID 19380743, 24189400]; SINHCAF (IntAct/BioGRID) [PMID 28514442, 33961781]; SIRT6 (BioGRID) [PMID 24169447]; SKIC2 (IntAct) [PMID 20174651]; SLC8A1 (IntAct) [PMID 31837246]; SMARCA5 (BioGRID) [PMID 22939629]; SNCA (BioGRID) [PMID 29866153]; SNIP1 (BioGRID) [PMID 30404004]; SON (BioGRID) [PMID 22939629]; SPCS2 (IntAct) [PMID 28152021]; SPDL1 (BioGRID) [PMID 33961781]; SPOP (BioGRID) [PMID 32905556]; SPRR2E (BioGRID) [PMID 24981860]; SQSTM1 (BioGRID) [PMID 30581152]; SRRT (BioGRID) [PMID 22939629]; SRSF10 (IntAct/BioGRID) [PMID 22939629, 28152021]; SRSF11 (BioGRID) [PMID 22939629]; SRSF3 (BioGRID) [PMID 22939629]; SRSF5 (BioGRID) [PMID 22939629]; SRSF7 (BioGRID) [PMID 22939629].
S100A9 interacts with SSRP1 (BioGRID) [PMID 22939629]; SSUH2 (BioGRID) [PMID 33961781]; ST7 (BioGRID) [PMID 33961781]; STAT3 (IntAct) [PMID 22962574]; STK11 (BioGRID) [PMID 33961781]; STX17 (BioGRID) [PMID 33961781]; SUPT16H (BioGRID) [PMID 22939629]; SURF4 (BioGRID) [PMID 22939629]; SUSD3 (IntAct/BioGRID) [PMID 28514442, 33961781]; TAGLN (IntAct/BioGRID) [PMID 17353931]; TBC1D22B (IntAct/BioGRID) [PMID 28514442, 33961781]; TEFM (BioGRID) [PMID 33961781]; THRAP3 (BioGRID) [PMID 22939629]; TLE3 (BioGRID) [PMID 22939629]; TMPRSS4 (BioGRID) [PMID 34709727]; TNIP1 (BioGRID) [PMID 36898370]; TOP1 (BioGRID) [PMID 22939629]; TOP2B (BioGRID) [PMID 22939629]; TOPORS (BioGRID) [PMID 17803295]; TPBG (BioGRID) [PMID 22939629]; TPR (BioGRID) [PMID 22939629]; TRA2A (BioGRID) [PMID 22939629]; TRA2B (BioGRID) [PMID 22939629]; TREX2 (BioGRID) [PMID 33961781]; TRIM25 (BioGRID) [PMID 29117863].
S100A9 interacts with TRIM33 (BioGRID) [PMID 36261009]; TRIM37 (BioGRID) [PMID 33194618]; TRIM55 (BioGRID) [PMID 22939629]; TRIM67 (BioGRID) [PMID 36215168]; TRIP11 (IntAct) [PMID 28152021]; TRPC4AP (BioGRID) [PMID 37689310]; TRPM4 (IntAct) [PMID 31837246]; TRUB1 (IntAct) [PMID 28152021]; TSPAN6 (BioGRID) [PMID 33961781]; TTC39A (BioGRID) [PMID 33961781]; TTC4 (BioGRID) [PMID 33961781]; TUBA1A (BioGRID) [PMID 15331440]; TUBB (BioGRID) [PMID 15331440]; U2AF1 (BioGRID) [PMID 22939629]; U2AF2 (BioGRID) [PMID 22939629]; UNK (BioGRID) [PMID 22939629]; UPK1A (BioGRID) [PMID 33961781]; USF2 (IntAct/BioGRID) [PMID 17353931]; USP15 (BioGRID) [PMID 31952546]; USP48 (BioGRID) [PMID 36607699]; UTP14A (BioGRID) [PMID 22939629]; VHL (BioGRID) [PMID 24981860]; VIRMA (BioGRID) [PMID 29507755]; VTN (BioGRID) [PMID 22939629]; WDTC1 (BioGRID) [PMID 37689310].
S100A9 interacts with WWP2 (IntAct) [PMID 28152021]; ZC3H18 (IntAct/BioGRID) [PMID 22939629, 29298432]; ZIC1 (IntAct/BioGRID) [PMID 28514442, 33961781]; ZNF207 (BioGRID) [PMID 26472760]; ZNF326 (BioGRID) [PMID 22939629]; ZNF550 (BioGRID) [PMID 33961781]; ZNF598 (BioGRID) [PMID 28685749]; ZNF737 (IntAct) [PMID 28152021]; ZNRD2 (BioGRID) [PMID 22939629]; ZRANB1 (BioGRID) [PMID 35944360].
S100A9 is affected by calcium(2+) (IntAct) [PMID 14681455, 15642721, 17050004, 22489132, 23123827, 25597447]; manganese(2+) (IntAct) [PMID 14681455, 17050004, 25597447]; zinc(2+) (IntAct) [PMID 14681455, 17050004, 25597447].
S100A9 is in a complex with NOS2 (IntAct/CORUM) [PMID 14681455, 25417112]; S100A8 (IntAct/CORUM) [PMID 14681455, 17050004, 17553524, 25417112, 25597447].